beclomethasone
Homo sapiens, DSigDB

Evidence: approved drug, ChEMBL activity

Targets (9):
- CYP2C9 (cytochrome P450 family 2 subfamily C member 9)
- CYP1A2 (cytochrome P450 family 1 subfamily A member 2)
- NR3C1 (nuclear receptor subfamily 3 group C member 1): Potency 35.5 nM
- HIF1A (hypoxia inducible factor 1 subunit alpha): Potency 1000.0 nM
- CYP2D6 (cytochrome P450 family 2 subfamily D member 6 (gene/pseudogene))
- CYP2C19 (cytochrome P450 family 2 subfamily C member 19)
- AR (androgen receptor): Potency 12.6 nM
- CYP3A4 (cytochrome P450 family 3 subfamily A member 4)
- NFE2L2 (NFE2 like bZIP transcription factor 2): Potency 14.6 nM
